Organism: Macaca mulatta
Source: Gene Ontology annotations
Aspect: biological process
Evidence codes: IEA electronic annotation

Genes annotated directly: involved in, IEA (5):
NDNF, NRP2, PLXNA1, PLXNA3, SEMA3E

GO term: gonadotrophin-releasing hormone neuronal migration to the hypothalamus
The directional movement of a gonadotrophin-releasing hormone producing neuron from the nasal placode to the hypothalamus.
Identifier: GO:0021828
Synonyms: gonadotropin-releasing hormone neuronal migration to the hypothalamus
Parent terms: is a neuron migration; is a hypothalamic tangential migration using cell-axon interactions; part of hypothalamus gonadotrophin-releasing hormone neuron development
